Organism: Escherichia coli K-12
Source: Gene Ontology annotations
Aspect: molecular function
Evidence codes: EXP inferred from experiment; IBA biological aspect of ancestor; IEA electronic annotation

Genes annotated directly (1):
- cobS (cobalamin 5'-phosphate synthase): enables, EXP PMID:7592411; IEA; IBA

GO term: adenosylcobinamide-GDP ribazoletransferase activity
Catalysis of the reaction: adenosylcobinamide-GDP + alpha-ribazole = GMP + adenosylcobalamin.
Identifier: GO:0051073
Synonyms: cobalamin synthase activity
Parent terms: is a phosphotransferase activity, for other substituted phosphate groups
